# L-tryptophan catabolic process

Organism: Macaca mulatta
Source: Gene Ontology annotations
Aspect: biological process
Evidence codes: IBA biological aspect of ancestor; IEA electronic annotation

The chemical reactions and pathways resulting in the breakdown of L-tryptophan.

Genes annotated directly (1):
- IDO2 (indoleamine 2,3-dioxygenase 2): involved in, IEA; IBA

Genes annotated directly: involved in, IBA; IEA (4):
AFMID, IDO1, KYNU, TDO2

Genes annotated directly: involved in, IEA (4):
- ACMSD (aminocarboxymuconate semialdehyde decarboxylase)
- HAAO (3-hydroxyanthranilate 3,4-dioxygenase)
- IL4I1 (interleukin 4 induced 1)
- KMO (kynurenine 3-monooxygenase)

Identifier: GO:0006569
Synonyms: tryptophan breakdown; tryptophan catabolism; tryptophan degradation
Parent terms: is a amino acid catabolic process; is a aromatic amino acid catabolic process; is a indole-containing compound catabolic process; is a proteinogenic amino acid catabolic process
